Organism: Mus musculus
Source: Gene Ontology annotations
Aspect: biological process
Evidence codes: IEA electronic annotation; ISO sequence orthology

Genes annotated directly (1):
- Pex14 (peroxisomal biogenesis factor 14): involved in, IEA; ISO

GO term: peroxisome transport along microtubule
The directed movement of a peroxisome along a microtubule, mediated by motor proteins.
Identifier: GO:0036250
Parent terms: is a organelle transport along microtubule
